Gene list: Zalcitabine
Species: Homo sapiens
Database: Harmonizome dataset CTD Gene-Chemical Interactions
Link: http://ctdbase.org/detail.go?type=chem&acc=D016047
Set type: chemical
Association: gene-chemical associations by manual literature curation
Measurement: association by literature curation

Genes (17):
- AKT1 (AKT serine/threonine kinase 1)
- ALB (albumin)
- APEX1 (apurinic/apyrimidinic endodeoxyribonuclease 1)
- CCL2 (C-C motif chemokine ligand 2)
- DCK (deoxycytidine kinase)
- HTR2A (5-hydroxytryptamine receptor 2A)
- IL2RA (interleukin 2 receptor subunit alpha)
- MT-CO1 (mitochondrially encoded cytochrome c oxidase I)
- MT-CO3 (mitochondrially encoded cytochrome c oxidase III)
- NDUFB11 (NADH:ubiquinone oxidoreductase subunit B11)
- NOTCH1 (notch receptor 1)
- SLC28A1 (solute carrier family 28 member 1)
- SLC29A3 (solute carrier family 29 member 3)
- TFAM (transcription factor A, mitochondrial)
- TK1 (thymidine kinase 1)
- TRPV4 (transient receptor potential cation channel subfamily V member 4)
- TYMP (thymidine phosphorylase)
